Organism: Rattus norvegicus
Source: miEAA, miRBase Seed family mature

microRNAs (1):
rno-miR-365-5p

microRNA set: AGGGACU
